Disease: adult respiratory distress syndrome
Species: Caenorhabditis elegans
Database: Alliance of Genome Resources disease annotations
Description: A respiratory failure that results from diffuse injury to the endothelium of the lung (as in sepsis, chest trauma, massive blood transfusion, aspiration of the gastric contents, or pneumonia) and is characterized by pulmonary edema with an abnormally high amount of protein in the edematous fluid and by difficult rapid breathing and hypoxemia.
Identifier: DOID:11394
Synonyms: Acute Respiratory Distress Syndrome; adult RDS; ARDS; ARDSs, Human; Human ARDS; non-cardiogenic pulmonary edema
Parent terms: is a respiratory failure; is a syndrome
Evidence codes: IEA electronic annotation

Associated genes (22):
- C03H5.4 (Phospholipase A2): marker via orthology, IEA based on PLA2G2A (Hsa)
- C05C9.1 (BPI2 domain-containing protein): marker via orthology, IEA based on Lbp (Rno)
- C06E8.5 (Lipid-binding serum glycoprotein C-terminal domain-containing protein): marker via orthology, IEA based on Lbp (Rno)
- cnp-2 (Calcineurin-interacting protein 2): marker via orthology, IEA based on MUC1 (Hsa)
- F01G10.10 (BPI2 domain-containing protein): marker via orthology, IEA based on Lbp (Rno)
- fzo-1 (Transmembrane GTPase fzo-1): marker via orthology, IEA based on Mfn1 (Rno)
- glb-14 (Globin domain-containing protein): implicated via orthology, IEA based on HBB (Hsa)
- glb-34 (Globin domain-containing protein): implicated via orthology, IEA based on HBB (Hsa)
- hsp-110 (Heat shock protein 110): implicated via orthology, IEA based on Hspa4 (Rno)
- K03B8.6 (uncharacterized protein): marker via orthology, IEA based on MMP9 (Hsa)
- mlt-11 (Papilin): implicated via orthology, IEA based on AMBP (Hsa)
- pbs-1 (Proteasome subunit beta): marker via orthology, IEA based on PSMB9 (Hsa)
- sod-2 (Superoxide dismutase): marker via orthology, IEA based on Sod2 (Rno)
- sod-3 (Superoxide dismutase): marker via orthology, IEA based on Sod2 (Rno)
- srp-2 (Serpin domain-containing protein): marker via orthology, IEA based on SERPINE1 (Hsa)
- srp-6 (Serpin domain-containing protein): implicated via orthology, IEA based on Serpina3n (Rno)
- srp-7 (Serpin domain-containing protein): implicated via orthology, IEA based on Serpina3n (Rno)
- srp-8 (Serpin domain-containing protein): implicated via orthology, IEA based on Serpina3n (Rno) | marker via orthology, IEA based on SERPINA3 (Hsa), SERPINE1 (Hsa)
- T19C3.5 (LBP/BPI/CETP family protein): marker via orthology, IEA based on Lbp (Rno)
- W01C8.5 (DM13 domain-containing protein): marker via orthology, IEA based on Thbd (Rno)
- Y46B2A.3 (Fibrinogen C-terminal domain-containing protein): marker via orthology, IEA based on MUC1 (Hsa)
- ZK287.4 (BPTI/Kunitz inhibitor domain-containing protein): implicated via orthology, IEA based on AMBP (Hsa)
